# pyruvate transport (GO:0006848)

Organism: Mus musculus
Source: miEAA, GO Annotations indirect mature

microRNAs (5):
- mmu-let-7c-5p
- mmu-miR-122-5p
- mmu-miR-449a-5p
- mmu-miR-451a
- mmu-miR-709
